PMC3435504-msb201237-s2.xls-Supp Table 4b-TFDP2 TFDP2
Homo sapiens, Enrichr library Rummagene transcription factors

Study: PMC3435504
Set type: gene sets mined from supplementary tables of open-access papers
Resource: https://rummagene.com/

Genes (441):
PKMYT1 NIPBL ZWINT ATP6V0E1 MAB21L1 MRPS16 PRMT1 UFD1 POGZ CALHM2 TOR4A USP39 HNRNPA2B1 DBF4 GDF11 ANGPTL2 NT5DC2 RNF216 KIF18B MAPK7 PLSCR1 EFNB2 RPA2 TIGAR SCAF11
PBK CPNE1 CPEB3 H2AZ2 LRRC42 SLC3A2 HNRNPA1L3 HNRNPAB HELLS MANF ETV5 VGLL4 HS1BP3 ODC1 ZNF880 SLC4A2 SF3A2 EML3 SIVA1 CCNB1 CAV1 TEFM PPP2R5C HNRNPA1 POLE
RAB5IF POLA2 METTL18 EXT2 SERBP1 PAXBP1 RPA1 GPNMB SYNE2 NFYC DSN1 CEP112 MAN1B1 SERF2 NIPSNAP2 PABPC1 SS18 ABCF2 MEX3C WRAP53 SLC61A1 CCNE2 SMC6 DNMBP GSTK1
GINS3 WDR5B YEATS4 NOTCH3 KLF12 TXNDC5 IGF1R DNMT1 SMC3 PABPC3 PPP6C OXA1L PDCL NUP50 SPRY2 UBE2D1 ELF4 AGFG1 CENPQ CBX3 ANP32E PRKDC CCN1 MOSPD1 PIM1
YJU2 FANCC CDC14B RPS6KB1 NAT9 GOLGA1 OIP5 MEX3D CENPU FOXM1 TFDP3 APOC1 DERL2 NDC80 AKAP8 LONP1 P3H4 EGR1 BCKDHB TICAM2 PXMP2 ADAM9 THBS1 AIDA SRSF1
SP3 THSD1 TIPIN WEE1 LSM7 RMI1 MFSD11 DDB2 NASP KANK2 LHFPL2 RPN2 CANX CIZ1 CENPT AURKA CEBPG EEF1D EIF4E2 HNRNPA1L2 DDX39A ZXDC PNN MCM6 SNAI1
SHMT2 DAZAP1 NRP1 EP300 RSU1 MFAP1 FADD HNRNPH1 PPM1G ARGLU1 PMP22 SLC35D1 CAPRIN1 RNF130 RAD51 FGF22 SLC39A1 SPECC1L CDT1 SCAND1 MORC2 YTHDC1 CEP70 E2F5 SNX24
SEPHS1 MCM4 USP8 PRR14 METTL4 TBXAS1 STEAP3 H2AC8 HSPG2 ERBIN UBE2J1 RBBP4 EZH2 USP6NL MAN1C1 ONECUT2 EOGT GMNN RAE1 E2F8 RNF40 SFMBT1 ARHGAP5 CDC6 LGALS1
ORC6 ATAD2 KDELR1 MAT2A URI1 CCT3 GLCE PBX3 CREBZF TEAD1 GID8 COL1A1 ASXL2 CDC45 TMX1 DAG1 NUTF2 ABCD3 POLA1 RPS15 KIF15 PAN2 ELL2 GGH RASSF1
FKBP14 ANKHD1-EIF4EBP3 CTNNA1 MCM3 TEAD4 PCNA GMPR N4BP1 CLPX NUCLEOLIN MSH6 DHX9 ZNF551 AATF MCM5 ZMIZ1 HAUS2 NUP107 CLK3 MRPL12 RCAN1 MINDY2 THOC6 ZFP37 TDG
ALG8 AHCY MCM7 CHSY1 GINS1 YBX1 ZC3H14 TLCD3A RPL7A B4GALT4 RARG PMF1 AZIN1 POLR3D SNX5 SGPP1 CDC25A NFIX DVL2 H2AZ1 PMF1-BGLAP CASP8AP2 DCAF7 CEP170 PSMB2
COMMD4 MTHFD1 DHX15 SSR3 H2AC4 SRSF2 ANP32B PSMD13 KPNB1 NSMCE4A PHB2 HAUS5 SNRPF ZBTB35 COG2 MCM10 MIS12 BRD7 MCM2 FKBP9 ZIC1 ETFA CDC14C IGFBP3 RBL1
LYPLA1 COQ2 HNRNPA3 PXDC1 IFT81 SOX9 UBFD1 FKBP10 LRRC59 DOLK HES1 NOD1 QRSL1 TFDP1 UCK2 VASH1 NFATC2IP DRC9 DMTF1 HOXA10 PGPEP1 KLHL7 HMGN1 GLT8D1 RRM2
SFT2D2 IRS2 PLCB3 ANKHD1 IPO7 BUB3 DTL ATXN7 NUP54 NBEAL2 MCUR1 TFAM FYN NUP155 MYB EXO1 TACC3 CDK2AP2 LIG1 BLM HLCS TROAP NUBP1 AUP1 RGS16
SSR4 FBXL12 KIF18A P4HA1 HNRNPU CEP83 ACTN4 EHD4 BACH1 CREB5 NRBF2 SRRM1 POLR3E POU3F2 TRAM1 STAU1 MDK NUP205 YTHDF3 ZNF212 NUSAP1 TMEM106C ZNF146 RFC5 POLR1E
DUSP6 TP53 ZFP36L2 CHAF1A METRN NAP1L1 TRIM28 ABCF2-H2BK1 TASOR SERPINB6 SFSWAP BTG3 RBM12 FTSJ3 SLC38A12 NADK CDKN1A CCND1 HNRNPK EMG1 KCTD20 DESI1 NFIL3 RDX VAMP5
SEMA5A FNBP1L SCO2 ARHGEF7 TMEM38B CHEK2 SLC22A4 DPP3 SMARCB1 ANXA4 TRNAU1AP MAN2A1 GBE1 PPP2R5A CTNNAL1 DUSP1 SMC1A DONSON IFT57 UNG ACSF2 MCM9 DFFA PCIF1 GSPT1
EIF2AK2 ETV4 JADE1 PGD TSR1 OLFML3 LMNB1 ARHGAP19 CHST2 ZCCHC10 CHPF BMAL1 ZCCHC8 USP1 PDGFA TFRC
